SP140 (SP140 nuclear body protein) (part 1 of 3)
Homo sapiens, TFLink, small- and large-scale evidence

Targets (8962):
TMEM165, NELL2, ACADS, WDHD1, STARD13, TSHZ3, PKDREJ, CFAP20, PTGES2, CDC42EP5, TGDS, PGPEP1L, AQP4, CDK6, COL21A1, MCOLN3, BBS4, DNAAF1, SPECC1, PTBP1, HECW2, ALG12, KLK10, ATXN2, MYOM2,
PCBP4, ILK, TM6SF2, HAUS8, CAPN8, HMGN1, CHSY1, PLA2G7, PHF24, CCDC24, TIGD7, RGS16, MTRES1, ITGAL, DCUN1D1, DDIT3, BANF1, DBP, CIP2A, DNAJB13, DNAH2, NTRK3, NECTIN4, API5, ZBTB14,
TLCD3B, TDRD10, METAP1D, DNAH9, SLC30A4, ZNF2, TNS4, XPO4, STX7, ZNF608, ZNF736, TDRKH, AMT, TTC29, LDHA, COX4I2, EVI5, KCNJ15, EIF2D, KIFC2, CCDC180, RTF2, ARHGAP29, TGM6, MATN3,
APOBEC3H, EPS15L1, GOT1L1, FGD5, ME1, WDR93, DCP2, CSPG4, ASH1L, THRAP3, ATL1, ERGIC3, RAD21L1, TLE2, MAP4K1, HOXA2, NDUFS7, SMCO4, CDS1, ERCC4, BROX, AKR1A1, YOD1, ITIH4, NALF1,
ALDH3B1, FTSJ1, MKLN1, MLYCD, GDNF, SACK1D, ZNF320, GPR12, MTG2, FBLL1, CBX1, MUC20, MTRF1L, MUC2, CWC27, ISX, ARK2C, VIRMA, SCGN, NUDT2, CSDC2, SF3B4, TSNAX-DISC1, ARHGAP36, MEGF10,
AMOT, SNRPA, COL9A3, CMC4, WASF3, TNS2, FLI1, KCNS1, PPP1R8, DST, ADGRD1, IL13RA1, SUN5, TMEM170B, ERGIC1, CREM, NMT1, SHLD2, OSBPL1A, RASGEF1C, ZNF569, CREB3L4, CCNL2, EPHA10, CCDC92,
GRID1, EEF1A1, GPR161, NUAK2, GEMIN2, SNUPN, POU6F2, MEIKIN, POU3F3, JADE2, NPTX2, BPIFB2, TENM4, ARPIN, CELSR2, ARMC8, FECH, TCERG1, PTPN21, CPLX1, TTC7A, UBXN10, KCNT2, WDR45B, USF3,
PLAAT1, UNC79, DNAI1, SLC5A9, ADCY4, TRIM14, TNPO2, CREB3L2, HAUS1, OSR2, PRDM4, ZNF547, NNMT, ACOT12, TMCO1, SYN3, CDH24, ICAM3, KDM8, NUP214, TNK1, COX5B, MYL12A, LMAN1L, SAFB,
MCEMP1, BTN2A2, UBE2D3, PPP2R5D, TYROBP, SMARCE1, NR1I3, MT1H, NECAB2, PEPD, FHOD3, SLC23A2, FGD4, ZNF438, RBM28, SLC4A5, GAPVD1, HNRNPLL, BPIFB1, TECR, MAPK3, TRIT1, LTB4R, CEP43, TUBG2,
ZNF839, SLC1A1, MTCL1, NIT1, ATP4A, STK4, NKD2, CLDN11, SMCHD1, YBX3, INSIG2, TUBE1, GRK7, MAPKAPK5, SRRM2, DDX60L, SMAD7, ENTREP2, ANKS3, ACOX3, USP48, USP44, HVCN1, RUVBL1, FAM193A,
BBIP1, CLIP4, CARD8, TMEM87B, RSPH6A, LIMS2, HOXD13, PTTG1, EPSTI1, CPAMD8, HPGD, NSUN7, FAXC, PTPRB, CCN4, EML2, CCDC69, DOK4, CSMD2, ATG4B, ARNT, TCP11L1, MEIS2, PSMA5, BNC2,
VIPR1, RPS9, AGO4, IQGAP2, TMSB15B, PLPPR3, SPATA4, ZNF558, TIMM21, DCP1A, SLC25A15, RFC4, VSTM5, KNCN, RAC1, GCNT2, BCAS1, KCTD17, WDR36, PRKAB1, HSP90B1, LONRF1, ADAM32, NUDT14, ENTPD5,
HSP90AA1, PIKFYVE, ADCY1, PTGFR, RUNX1T1, IGF1R, BMP7, CRIP3, RPL17-C18orf32, IFFO2, H3-4, SLA2, MRPL9, COPG1, RTL1, MAD2L1BP, TMEM158, OPTC, RCSD1, PSMB7, RCC1, MYL12B, ARHGAP17, DDX19A, RNF216,
TMEM132D, TP53INP2, DUSP11, PIGS, DET1, TSC22D3, B3GALNT1, SPRY2, ACSM5, TMPRSS12, IPO11, MRTFB, ARL4A, PCSK1, COL4A2, SCRIB, RNF150, OLFML1, SLC12A9, ARHGEF10L, TBC1D14, DRC5, SERTAD1, MAPRE2, ANKRD12,
UCHL1, KAZN, NSD1, FREM1, LRRC75A, ALOX15, BBOF1, PARVA, SAP30L, AIPL1, RASSF1, DDX24, ATP6V1E2, SRD5A3, STARD3, HYLS1, RBBP9, KIAA1143, HES2, MYG1, SOAT2, VTI1B, EMC1, GPR139, NIBAN3,
SPATA6L, DDX59, ERBB3, CALU, ZNF534, ZNF782, GPI, ATL2, NUP50, RAB11FIP3, TENT5C, PHYHD1, LGALS3BP, ACIN1, SASH1, MYSM1, USP38, ZC3H14, NUP62, AKR7L, MYO18A, ITPA, SMOX, ALDH3A2, LCMT1,
ATP8B4, JADE1, USP39, CCNB2, HMGN4, TGFB3, FANK1, ZC3H12D, SPRYD7, OBSL1, ZDHHC6, VIL1, ZMYM1, DEFA6, FOXO3, MRPS12, ABI3BP, NANOS1, C2orf81, BORCS5, RBBP7, GBP4, RRP7A, ANKRD7, MAP4K3,
FBXL5, DNAJB5, DERL2, PPP6C, ZDHHC4, ZNF551, CTSB, C3orf18, FCRL3, GDPD4, POU2F2, FAAP20, PITPNC1, DBF4, ZNF677, ROPN1L, MED12L, CCDC12, ZNF692, RIMBP2, BCKDHB, ELAPOR1, SETD1B, SNRNP27, ANKRD52,
MYMX, TM4SF19, SLC25A36, GGA2, TAF4, MARS1, MTA1, RALYL, LEP, TIPARP, GNG4, CHRNA5, HFM1, PPIB, PRR23A, CCNA1, RNF14, WEE1, GTSE1, LRRC8C, PLEKHH3, EEF1B2, SCYL1, GOLGB1, INMT,
IL17B, EPRS1, PREPL, MSI2, HP1BP3, BMP1, CMTM4, TGFB1, PARN, SLC6A20, SLC26A2, COPZ2, TEX12, KYAT3, CSTPP1, AIRIM, PRRX1, MFN1, CABIN1, PCDHGB5, TSACC, NYAP1, H2BC3, IL12RB1, MED9,
TP53I3, CPN2, ACACA, SGO2, ROBO3, IGLJ1, SCNN1D, NOG, CRYBG1, QARS1, EGR3, TMEM186, DMKN, C11orf87, SRGAP2, ERBB2, SLC47A1, IL34, CLN5, SEC13, MTRNR2L4, SPMIP3, ELP4, VPS45, DNHD1,
IL17RE, FAM217A, ZNF888, HOXC4, UTS2, SH3BP5L, SYT13, HSH2D, CHEK1, MNX1, DUSP7, CIMIP2B, OAZ3, CCDC28A-AS1, PLCH2, RAD51C, PTER, TOR1A, CCN2, SETDB1, TXNDC12, EIF5A, CAST, DEK, SEC61A2,
TMC8, WDR48, PITRM1, ELMOD1, ORAI1, PRC1, ATP8B3, FARP2, HACE1, RAPSN, EXOG, SLC35A1, DCAKD, OAZ2, PLPPR2, WDR31, CA4, ETNPPL, WDR77, KRT23, MYH9, SYDE1, TMEM230, CIMIP2A, DHX34,
TUBB1, LYSMD3, PIN1, TMEM54, PHACTR1, IGLV3-32, PREX2, ACSL6, CCDC170, IFI27, CDH3, RBMXL2, ADAT3, GALNT7, ULBP2, SESN1, ADAMTS15, WDTC1, CHURC1-FNTB, CNTD1, ZC3H12C, UBIAD1, ARSG, GTSF1, STARD8,
GATAD2A, GON7, CIPC, CSNK1E, ULK4, USP6, FPGS, LUZP2, CHMP4A, SLC25A16, TIAM2, SPATC1, UIMC1, NAT9, TRIM56, GPAM, AXIN2, C11orf21, BET1, BABAM1, KRI1, FASTKD5, DRC11, PPP1R12A, UBAP1,
CTIF, PARP6, WFDC5, LIMD2, HIGD2B, USP42, HKDC1, OGFOD3, FLNB, ZNF202, ITGAE, PRR19, MINDY2, SLC9A8, TFDP1, LRRC8E, C1orf198, LOXHD1, UPK1A, COL5A1, TBC1D16, PTCH2, TRBJ2-7, BCL7A, PANK2,
ZKSCAN2, CAMSAP1, MAP1S, GPATCH2, NIBAN2, GATC, NCK2, SUV39H2, PLEKHH2, SLC5A2, KCTD9, TRPM4, DNAJA2, EIF3B, PKDCC, HHEX, UTRN, YTHDF3, GPR6, SH3KBP1, TTR, VWA3A, WNT7A, NDRG4, WRAP73,
SPAG4, MRTFA, DTNBP1, ABHD14A-ACY1, SLC25A52, EFCAB10, ADAM11, SLC16A6, SNRK, SLC35F5, TDG, PLEKHA4, NPC1, ALDH4A1, TASOR, MUC4, NDUFAF5, SLC11A2, ORC6, NECAB1, HS1BP3, FETUB, CHST6, MYCBP, AIMP1,
ZSWIM3, CDC25A, CIAO3, GABRB1, TCF23, MRPS23, ARFGEF1, CPNE2, TIGD4, MYO15A, SLC9D1, ADAMTS7, HOXC10, GINS4, SLFNL1, PYCR1, DENND1C, ZNF527, MARVELD2, DIAPH3, RASAL3, QKI, ASCC3, H1-8, TMCO4,
TRIR, YY1AP1, E2F4, CPSF7, EPB41, PDHB, ABHD10, ENO3, SNX10, CSNK1A1, FAAH, SNAI1, GYS1, SIPA1L1, CEP170, MLLT6, RUSC2, XKR6, TAF1L, MCIDAS, ARHGAP24, TTC13, RAG2, ZNF273, CLEC16A,
PDX1, H2BC4, PGBD4, RAB8A, TMIGD2, TFE3, FRG1, CHFR, KDM5C, USP36, MCM10, MIX23, NUP93, EFCAB7, HMCN2, AGAP3, C12orf43, STAC, GALNT10, ARL3, OR6B2, BRSK2, ABCA1, ASPSCR1, PCNX1,
GCAT, KLF11, MC5R, PGLYRP2, FBXO34, FOXQ1, RFX8, GTPBP10, MAST2, TMEM175, LRRC42, COL8A2, LCN12, NOP2, SLC25A23, TUT4, GANAB, ZNF846, ATP6V1D, SLK, DBX1, MUC1, ACSBG2, ZNF827, ABT1,
POC5, PAFAH1B1, ACAD10, TYRO3, HSBP1, PDSS1, HORMAD2, PSMD6, NT5C1B, CLK2, KCND2, EIF2B1, CLIC4, PCOLCE, FOXK1, TXNRD2, SEPTIN1, MED12, DCAF4L2, NSA2, MEAK7, SVIP, PEX12, GRIA1, MRI1,
HIKESHI, AKAP19, GPR146, AXDND1, RGR, SEC22A, MLEC, SMARCC2, CDC42BPG, CFAP95, B3GAT3, CDKN2C, CARMIL2, SPMAP1, SIRPB2, CELF3, TCF12, PRDM1, FYN, CRISPLD1, ICE1, CEP76, TMEM14B, XRN1, CUEDC2,
FGF12, SPHK2, MPZ, GAS2L2, TEX19, NDUFB5, NFE2L2, AIG1, OGA, ZNF217, RALGAPA2, RHOBTB1, LENEP, SORBS3, SAP18, SLIRP, ASTN2, VRK1, DHTKD1, CCNE1, PAQR5, RAN, CNTNAP2, SLC35D2, NTAN1,
DOCK5, PATJ, ZNF765, ZNF195, PPME1, HNRNPL, SEMA4B, TLCD2, MRPS14, SLF1, PSKH2, IFNL1, BTBD7, PLS1, VEZT, GNL3, EMC4, EYA3, GLMP, ATPSCKMT, CNTROB, TAF1B, RNF103, RASSF6, MRAP,
ST3GAL4, LIFR, GRIPAP1, MON1A, NOP16, DNAH10, LHX4, SRSF11, ZNF292, ZNF385D, NUDT4B, ACSL5, GNAI1, CMKLR1, TOR1B, APH1B, SSH2, DNTTIP1, TBCB, ARFGAP2, POLR2F, SLC15A1, TAF6L, PDE6D, RPS27,
ELF4, DZIP3, SIAE, MTDH, COXFA4, ANAPC11, COPA, SAG, KLHL27, DNAJB1, NDUFC2, STYX, FKTN, GPR50, COX6C, RAB28, ADGRG5, NME6, KBTBD12, EXOC3, TRBJ2-6, VPS26C, SNAI2, MCOLN1, ZNF398,
RPL27A, SEZ6L2, FAM240C, ZNF786, ENG, IL17RC, MYO9B, NRG1, DEDD, CEP112, MYO19, TSHZ2, CLPTM1L, ZNF321P, RBP2, ZFP30, TACC3, MACROH2A2, HDAC6, TNFAIP1, GHR, PNMA8A, LAMA1, SLTM, ESRRA,
COMMD3, STPG3, HERC1, HMBOX1, RPS5, PIGB, TNNI1, IKZF1, SACK1F, FAM107B, CFAP74, PRND, DNAAF4, IGSF9, ZNF345, C11orf91, ZNF791, SKIL, REXO1, NDUFB11, COG4, MATN4, CALHM6, REXO5, RAB5C,
TOGARAM2, SLC7A8, DECR2, HDAC9, P3H4, DNMT3L, ATG2A, EPG5, PAX9, NLRX1, ATG7, LRRC63, CBY1, PAMR1, LPCAT4, TRAPPC10, SPTBN4, ACVR1C, RTN2, C1orf167, ZMIZ1, PADI1, AGPS, IGLV3-12, PEX5,
INAVA, DMTN, RBMS3, SAMD12, RITA1, ARL14EP, PRR23B, MRAS, SIN3A, PRODH2, LIPE, SNAP23, TBXA2R, PLGRKT, UBA2, CLK4, TOMM7, OSBP2, C6orf52, POLH, RNF20, ITPRID1, MAN2B2, SDR42E1, SLC8A2,
TGM5, SLU7, FAIM, TPPP3, FOXB2, F11R, HERC3, CAP2, MIEF1, NCR1, SUCO, BZW2, CFAP410, NPRL3, RNF111, VEGFA, RIMKLB, SSR3, TMEFF1, GPRC5A, GATA2, TRMT10B, PAK1, PELI3, ITIH3,
NANOS3, RASGRP4, MET, ERICH6, VTCN1, ACOX1, UBE2E1, PCP4, CST11, SPO11, FAM110D, USP5, GUF1, GRID2, SLC25A33, ZNF518B, ENKD1, VGLL3, CAMK1, PPM1M, TRIM13, RFLNB, UNC93A, P3R3URF, PRMT9,
KIFC3, MYOZ3, CNNM2, ALDH1L1, CPLX3, RGS2, ALG8, CYLD, TRPM3, SERPINA5, LGR6, TMPRSS4, DNAJB11, ANKFN1, RCC1L, MAPK8, SLC12A4, PTPRS, POGZ, PAG1, CAMK1D, CIDEC, SCLT1, STEAP4, MAP3K4,
VWF, IDH1, CNOT10, BAHD1, CPAP, SNED1, IFT122, ACAN, ABCD4, KRTAP5-9, ZNF354A, SRPRA, ZBTB20, SLC7A9, ERMAP, AVPR1B, PCSK2, ABLIM1, POU2AF1, RNF121, ZSCAN31, YTHDF2, MAP3K7CL, MAP9, DCTN6,
DAP3, CKAP2L, DNASE1L3, RGS8, TLE5, STIM1, C19orf44, MFAP3L, ACBD4, ADGB, OSGIN2, NCAM1, TRIM3, CHRNA9, BTBD19, DEFB124, ZNF432, RBM24, PCDH17, PDYN, PIEZO2, NDUFB6, PICALM, GDAP2, AP2B1,
RALGDS, NR2E1, SENP8, MTARC2, GOT1, SLC36A1, LRWD1, CHD8, STX3, POMT1, MYH14, GTPBP1, SLC1A2, IGBP1, UBE2N, PDXDC1, PIGX, LRMDA, IL17RD, RBM3, CASKIN1, RPL37A, TEAD1, ATP5MC2, ELAC2,
COL12A1, SYTL1, MOGAT3, SAR1B, P2RX3, DEF6, POLR1C, COLGALT1, INSIG1, TREH, PLB1, UVSSA, SAP30BP, POLR3E, GGCX, RBP1, DENND11, LENG8, CEP170B, SEPTIN5, SMO, WWP2, TMCC3, TEX9, MGAT4C,
PPP2CB, KLKB1, CDH18, SPIRE1, SF3B2, CENPM, RHOF, SHCBP1, TAF1C, GEMIN5, MLC1, PHLDA3, ATRIP, HNRNPA3, VPS11, NMRAL1, MNAT1, ALG9, OSBPL9, CARD11, PTPN1, PRDM9, PIGG, IL10, TSEN54,
ETV4, ATP11A, DOCK3, ASNSD1, ABRA, HAS3, PLK4, ADAMTS1, COMMD6, GPR78, TBC1D10B, CORO7, OR4S1, ADGRL4, MEI1, MED19, SLIRP-OT1, ARHGAP42, FBXO4, ETV1, CDK18, SUDS3, PPP1R15B, GARRE1, PDCD1,
FAM131A, BCR, BCL11B, ZDHHC18, WNT7B, SLC4A8, ZNF878, IGKC, LGALSL, ESRP1, ZFP28, RTKN2, WASHC3, RNF144A, PRKAG3, KHDC1, SMARCD3, SMIM14, GLIS2, SYNJ1, ANOS1, ANKRD30A, OSTM1, SLC19A3, DCPH1,
C9, KRABD4, INPP5D, BEND7, HSD17B6, ERG, UTP23, RASGRF1, CCDC172, IREB2, UVRAG, ATP12A, MYZAP, CRHR2, RBM18, YAF2, TBP, TSPAN11, GABRG3, UNC13D, SLC29A2, FBXL9P, CMC2, SMAD1, TMEM25,
VSTM4, ESCO2, CCDC51, TNKS, GAS6, PIH1D2, SERP2, KITLG, FXYD4, BDP1, RALGPS1, DDRGK1, SEC61B, APCDD1L, OSGEP, PNLDC1, SPA17, TTLL4, NR4A2, ZNF627, TREM2, KIF3B, TULP1, MUC3A, CCNG1,
C7orf57, THSD7A, UBE2C, ARHGAP33, ACP7, KIF4B, CARINH, MUC6, CSPG5, GPR68, CGN, ABHD17A, ERLEC1, DOCK7, TMEM119, FARS2, NAT10, PFKFB3, FOXD1, SLC16A12, MTCL3, VPS13C, SOX30, SPPL3, STRIP1,
HIP1, PRPSAP2, CRIPT, RIMS2, FKBP1B, MIGA1, DEPDC1, SELENOT, WDR35, FRMPD2, SULT4A1, WDR76, UTP15, METTL17, C15orf61, LYRM9, ENY2, UHMK1, AKR1D1, CDK13, MPPED1, CYP4F22, GPX7, R3HDM2, KLHL23,
ANO4, DZANK1, SNAPC5, CENPW, NME8, DIRAS2, HIVEP3, TRIM37, SLC25A21, ACTL6B, NPHS1, PPT1, SIRT4, COPRS, RGS10, SEC31B, MAGEE2, KCNN1, NRSN1, TMEM45B, ACOT9, DDX4, GTPBP8, SPCS2, GNAS,
NLGN1, EIF4A2, TRAF3, FRAS1, DNAJB14, QTRT2, RTN4IP1, SOX13, MRPL12, ITM2C, SLC2A9, AP5Z1, XRRA1, STAT2, IRF7, ANKRD34A, PAFAH2, FOXG1, BTBD2, PGRMC2, RPS6KL1, LAP3, MECR, RACGAP1, FAM177A1,
TATDN2, ARFGAP1, PXK, NAV3, NOP10, GLCCI1, ISLR2, AHNAK, TAF12, PLA2G4B, TRAF3IP2, TMEM144, JAKMIP2, VEPH1, AGBL5, CLK3, KASH5, MYNN, CDC42BPA, LAMTOR4, TOX4, FGFR3, SLC22A23, CELF5, ZNF445,
PSMD14, DBX2, SDHA, PHYKPL, ABCB8, EIF4E3, RNFT2, AK4, WWOX, PIK3R4, CRY2, IL6R, SCPEP1, KNSTRN, SFR1, SLC38A6, PLAAT4, WASHC5, RBAK, HACL1, SLC22A2, WDR27, NXPH3, DLEU1, APEX1,
INTS4, FBP1, EREG, MEGF8, RHOQ, NAA20, DELE1, ELAC1, FANCA, POLE2, ADCY2, CD72, ZNF302, IGLV4-69, NXPE3, PMP22, CYB5R2, R3HDM4, TRERF1, FHOD1, HR, MTHFD1, CHD3, COL8A1, EDARADD,
SNAP91, PRDM16, TASOR2, CNTN5, NABP2, CDCA7, MGAT3, MYRIP, CSNK2A2, ADAMTSL1, GRIK5, SLC9A4, GTF2A1L, NPY2R, ZNF385B, SEC61A1, MYDGF, LMCD1, RAD18, ESYT2, MTMR4, ATP6V0E1, SNX11, PI4KA, EXOC4,
ADGRV1, TRIQK, RBMXL1, SPDL1, MARCHF11, LRRC40, SLC9B1, NCOA1, DRC7, CEBPE, KANSL2, PRAP1, NAA50, PIGP, HES6, ELOVL7, TP73, C14orf39, ALAS1, FAM3B, BOD1L1, KHDRBS2, IGLV2-18, FOXI1, TSPAN33,
VAX1, TALDO1, LRRC15, ADAMTS10, CIMIP1, NAA10, MKS1, CUL7, HORMAD1, KIR3DX1, CLP1, ETFRF1, NAA35, POC1B, KCNG4, IGSF8, SMIM10L1, NUP160, ZNF579, FOXA1, TLN2, TXNL1, PRAM1, COL18A1, IGLJ7,
SIM2, CES2, THYN1, GATA6, PGLYRP3, KCNS3, FBXO21, COQ10B, TMEM9, LAMA5, NTAQ1, ACTG2, SLC9A6, PRNP, DPY30, CNN2, PCTP, HYAL2, SERP1, RBM14, TMEM268, PYGO2, PGM2, TMEM254, ARMCX4,
TWIST1, ZC3H18, SEC63, ELN, ADNP2, CYP2F1, RTRAF, GRAMD1C, CENPH, TRA2B, CGREF1, ZNF501, CTPS2, NAIF1, GTF2E2, CFAP43, SLC25A4, DIDO1, ELOC, DPY19L1, CMTR2, YRDC, C1orf52, TMX4, ZNF57,
TSSK2, MAN1C1, TCOF1, LIMK2, NLGN4Y, CLDN12, DPYSL4, BRAT1, KRT24, ELOF1, ZNF710, ASXL3, GPATCH11, MARK2, COX4I1, INPP5B, MLST8, NRXN1, PIK3CA, STAG3, KCNS2, LYPLA1, ZBTB40, KCNE5, MS4A13,
RASSF4, FBXO44, CENPA, UPP2, LRRFIP2, ZNF100, PTPMT1, INTS7, HMMR, LIG1, SPATA7, RIC8B, HGSNAT, ZNF189, FDFT1, SMNDC1, PIWIL1, B3GALT5, BLMH, OVOL3, WIF1, PTGER4, RGS6, ZNF347, PCDH9,
ZNF516, GPR107, GRB10, ANXA4, PRSS23, ZNF267, TMBIM4, TRAPPC2, PDE1C, CALCOCO2, TPRA1, SLC35F6, ITIH1, ZNF214, ZDHHC16, MYLK, RYK, IL4R, SLC17A5, CRB3, TATDN3, MOGS, IAH1, CALML3, CCDC81,
VAMP8, NDST2, LTBP4, CFL2, ZDHHC20, EXTL1, ITGA7, HDAC3, WDR83, H2BC1, FKBP7, NOTCH3, PLEKHO1, CXCL2, RUNX1, CEMIP, ACLY, DACT1, RETSAT, ARHGEF39, SOX6, FH, CEACAM18, CCDC125, IL1R1,
FPGT, MEIS3, GDI1, GSTO2, COMMD2, BRAF, IGLV3-22, TBXAS1, LRTOMT, SPOUT1, ATP5PF, CYFIP1, CPA5, ADTRP, PRPF8, MAPK6, GALNT2, AFAP1, CFAP52, DDX47, CA12, MOS, MZT1, CERS2, GADD45B,
IFT43, SPAG9, WWP1, RNFT1, ZNF227, TMEM242, ALYREF, SEC14L5, MRPL36, FAM47E, CAD, AASS, LONP1, TK1, IFT140, OXSM, ANGPT4, ST7L, CEP135, CIBAR1, PTH2R, TAPBPL, PCDH10, H2AC14, TMEM192,
MFSD11, FOXP4, ARHGEF1, ME2, MBD3, BTD, TCFL5, TSLP, ABCF3, JPH4, ADCY8, TRAF2, DMAP1, ZNF875, FRMD4A, BTNL9, VPS4B, CLCN3, HAUS2, NKAIN1, ATP1A3, EVC, CRIM1, HSD17B3, CISH,
ANKFY1, PRLR, AKAP1, EGLN1, NR1I2, TEX261, NFIX, ZMYM4, SIL1, TMEM68, MIA3, RPS7, PSMD13, QSER1, S1PR4, NBEAL1, PPFIA4, DDX18, HMGA2, DNPEP, BSCL2, SLC4A11, CFAP20DC, SCARF1, NOL4,
MRPL44, BHLHE40, ZNF793, MTO1, SPOPL, MGA, LZTR1, NAALAD2, ELP3, IRAK1, ATOSA, AFF2, DHX33, ZNF582, DPP4, SENP3, TUBA1B, CKAP2, MASP1, APPL2, SP7, DHPS, ZNF141, DEGS1, FILIP1L,
SPHK1, CD300LD, TDRD12, KRT78, SOD2, MYO6, HMGB2, ZBTB18, ACTR1A, MAP1LC3B2, ADAM18, ACP6, RHPN1, ZNF407, VAV1, DRC9, TNFRSF1B, PEF1, GRM3, LDLRAD1, POM121L2, PPFIA2, IFT46, MORF4L1, TEX55,
STX12, PILRB, RHOA, GFOD1, HSD17B11, ATP1A2, ESR1, TCP10L, PKIB, NPPB, DKK2, ITGA5, RUBCN, ZNF648, GSC, NANS, ZNF865, EXOC7, KIF1C, DPH2, OPRK1, ZSCAN30, GABBR2, TRIM11, KCNK12,
ADGRL2, NECAP1, NUFIP1, CASP2, NUBP1, ATP9B, TTC21A, ADAP1, ZNF644, IRF3, LRCH2, PALLD, ADGRB2, DNAJA3, NUMBL, DLG5, GPBP1L1, MTA3, LMAN2, NKX3-1, DDC, SLC68A1, CCDC120, TGFBRAP1, TXNDC15,
EIF3D, ST8SIA5, TMX3, HSF4, RSL24D1, RFTN1, ZFYVE1, CYP2U1, ATG5, CNNM3, RTP1, MLXIP, CD27, CREB5, NMNAT3, NUDT11, WDR25, SRGAP3, ADD1, ABCC10, BCAR1, CRELD1, SUPT6H, ACBD7, PROK2,
EGFL6, CLDN18, GGH, PTGS1, MXRA5, SCG3, PRDM6, ITSN2, GIMAP8, PPRC1, TMCC2, COLQ, PSME3, ZNF280D, ABCC9, NTM, MSL3, DGKZ, UGT3A2, RAB8B, ERH, FAM194C, GOLGA3, CA5B, SHD,
RYBP, PPP1R14B, PCYOX1L, CCNY, SPRYD3, ADCK1, EEIG2, RBP4, ASAP1, CCDC88C, CDC42SE2, PRUNE2, ZNF514, MTMR7, MTHFR, SPTAN1, CHRNA7, AK7, ETS1, SNX15, SLC28A1, ZNF669, MORN5, ZNF721, DIPK2B,
TGFBI, GRM4, ESPL1, FBXO15, ATAD3A, EPHX2, GIPR, SLCO2B1, NFIA, LRRFIP1, CCKBR, RBFOX1, RAPGEF1, EEF2, HCAR1, LCE1D, TTK, IK, TMEM253, PLOD1, TTLL2, ZEB1, ITGB7, GIMAP7, WNT2B,
CTRB1, FAM220A, MNT, IL11, GFAP, SDCBP, EGFR, SEPTIN9, ATP10D, IL5RA, G6PC3, PCDH15, FAM43A, ZNF805, KIAA1958, LILRB4, PGM2L1, LATS2, ISLR, GLB1L2, CFTR, AGO1, ELOA, LRP3, WDR13,
PCMTD2, VPS35, NSD2, KIF1A, SH2D4A, ROR1, PAPOLB, RBM47, EIF4EBP3, BAIAP2L2, KLHDC8B, ISL1, KIAA0825, FOXP2, RAET1G, CCR7, HAPLN1, SRSF9, C1D, FBXL15, ZNF714, MRPS5, PCYOX1, P3H3, SPINK4,
SEPHS1, SF3A1, SPOCK3, AGTR1, DAZAP2, ZDHHC23, PRORP, ZNF607, ALG11, ATN1, FBXO48, INPP4B, MKRN1, METTL9, FLNA, RAB11FIP5, SAP130, BMP8B, ARHGEF3, DOC2A, CTRC, ACSM1, MT1M, FMNL3, RAB3C,
CRACDL, UBALD2, TTC23L, ZDHHC9, GALM, IGHMBP2, PHACTR2, RBSN, TRAF1, ZBTB7C, ACVR1, KANK4, SGMS2, CHAF1A, DNAAF8, RPL10L, PDZRN4, GRIK3, RAD50, PLPP2, SKP1, UBALD1, LARGE2, ASB5, IP6K1,
KIAA1217, FTMT, PROCR, CALR, EYA1, MPHOSPH9, TSLIG2, MESP2, SP8, ANKRA2, RNF40, IGFN1, SLC12A8, TNFAIP8, MICAL1, BORCS8, GRK2, COA7, REN, TTYH2, GAL3ST1, RHOJ, UBE2D4, FGF8, SUPT20H,
CA3, ZBTB41, ADAMTS12, KCNIP4, LRIG1, SCRN2, COL1A1, SND1, BFSP2, RGMA, CPNE3, GPR17, PLEKHG5, RASSF8, KCNE3, AMN1, DSC2, DAZAP1, PI4K2A, CDC37, SMIM36, MRPL24, GAS1, PARP1, COL6A2,
CHID1, ENTPD3, MANSC1, DACT2, SRPK1, NLRC5, TRO, P2RX5, LAMP3, TRA2A, LRIG3, CCNE2, ATP6V0E2, LAMC3, ACCS, CEMIP2, MOV10, IQCE, FBXO24, MCF2L, FMNL2, MT4, FADS6, SMC3, SMAP2,
DARS1, TDP1, PAN2, SEPTIN11, UBASH3A, ORC3, TOMM22, LRRC23, CRIPTO, YWHAH, GPATCH3, ECRG4, TENM3, QDPR, SLC38A8, PDGFRA, LRRK1, GDPGP1, EPB42, LMNB2, SNRNP25, DEGS2, AURKB, WIPI1, GDF6,
KCNIP3, POMGNT1, ANO9, SYNE3, ACVR2A, MRFAP1, CDH22, STK32A, GSTM3, TSSC4, DGKA, MICAL3, CDA, OTUD5, JUP, RUFY4, MED15, SCNN1A, C19orf25, SFSWAP, KRT9, TNRC18, CLVS2, ZBED3, TMEM109,
RUBCNL, FBXL20, SLC30A7, CASKIN2, PLD4, NSD3, FRMD4B, HMGN2, CTHRC1, SDC1, PLEC, CASQ1, SCUBE2, NCEH1, ST3GAL1, HNRNPK, WDR75, ATG10, PROKR1, SMS, CC2D2B, ST13, DHRS2, SLC38A4, PABPN1,
ZNF439, FCHSD1, CCDC68, IPO13, RDH10, DAAM2, RCAN1, TMEM190, TAF9, ACAP3, COPS5, MRPS18A, COL9A2, CCDC66, IL11RA, MFSD6, EBF4, LRRC49, CACNA2D4, NDUFS3, DHX38, SHISA5, CUEDC1, INO80B-WBP1, NET1,
PXDNL, EIF3H, MRPS27, LRRIQ3, YAE1, NR4A1, CRYZL1, CCDC40, KCNK1, TMEM229A, MYO15B, EN1, ORMDL1, OR2B2, FBXL8, ADGRB3, TBC1D1, GPM6B, MGAT5B, EIF2AK2, PHLDB3, PHF20, BCL6B, ANKRD30B, PARL,
PFN4, MRPL42, SLC52A1, MPP3, SSC4D, ASXL1, DDHD2, DVL3, ITGB4, MYH10, TRIP4, NUMB, FGD1, KIF3A, UTP6, MROH6, SEL1L3, FKBP10, PCNT, UPB1, C3orf85, RBCK1, CCDC63, SHPRH, TEX14,
EXOC3L1, TEKT3, CALCR, EPN2, TXNL4B, MYL2, SLC35G1, RAC2, CXADR, NOA1, ASPHD2, INTS11, SLC33A1, GJB4, PFDN2, PPDPFL, TOLLIP, NTRK2, COL5A3, MTAP, NUS1, CLTCL1, EPC1, ARPP21, SNX13,
ATXN7L3, RMDN3, SSTR5, HM13, EFHC2, ZNF615, NCOA6, R3HCC1, INHBA, TECPR2, SUGP2, CREG1, MAPK7, FAM184A, AIFM2, ATF1, RPL17, MB, APLP2, THBS2, FAM186A, M1AP, MSI1, MRPL15, HDC,
DDX3X, ATG4C, PPP4R2, CCDC59, TMEM79, RHBDD1, RIBC2, TIGD2, EEF1AKMT1, STX2, AP4S1, ABL2, AP4M1, ZNF229, TRPV1, TSEN15, PPP5C, CGRRF1, OR2T4, NKIRAS2, SEMA5B, TMEM184A, HOOK2, EPHB4, FAM171A1,
OTP, FJX1, SMIM10L2B, TSPAN32, SLC35B3, TEX2, MFAP3, BCL2L11, RAP1GAP2, RGS7, LAMB1, SYSRN, TOMM40, TMEM177, AMD1, IPO5, DEFA5, KRABD1, USF2, F12, CSMD3, CNTRL, FITM1, PPA2, PDP1,
ZNF548, KCNK5, CC2D1A, MED30, CHIT1, EPHB2, P4HTM, RPGR, PRKRIP1, TMEM151B, ZNF471, IGLL1, CD55, EXOSC5, MED4, CYP11A1, FAM171B, MBTPS1, HDAC2, TEDC2, BARD1, ZNF711, ABCB9, BCL2, ATP2C2,
SLC18A1, NDUFB9, SFRP5, SYNPO, NAGA, SAFB2, ZNF689, GABRB3, CDIP1, GALNT8, DPH5, OTULIN, TPD52L1, DPYSL2, CTSD, KCNJ2, TMEM222, SAE1, TCP11L2, PPP1R12B, PALM, KCNA6, UNC5CL, ACKR1, PRSS51,
CRAMP1, ZNF19, THADA, CEP68, RAPGEF2, MAP3K10, DGAT2, UBXN2B, CARS2, CUX1, COMMD5, DNAJC3, TMEM247, TRIB1, TRAV3, TMEM223, ENGASE, PKN2, ZNF444, DNAJC30, C1orf74, PYM1, MCL1, CANT1, RIIAD1,
TRAJ35, PAK3, CUX2, ZNF577, RAB4B, SH2D5, ARHGAP45, PTGR3, KCNA1, DDHD1, LIMS1, ZNRF3, KLHDC9, NUAK1, SLC4A3, MARCHF3, PAQR9, FBXO10, TOP3A, QPRT, MRPS15, NCOR2, FAM53B, SFXN2, GART,
C16orf46, TRMT9B, GPALPP1, VAPA, CRACR2A, CDK7, SF3A3, SCRN3, PBRM1, SMIM17, RMC1, APCDD1, CCR9, UGT1A1, ANKRD13B, GNPAT, DDA1, TEX26, VXN, PA2G4, ITGA3, MAP7D2, TMEM143, NOD1, ECHDC2,
CEP192, RPH3AL, SPATS2L, DMAC2L, MTPAP, TOP2A, PBX1, FAM133B, FIGN, ZNF99, ACBD5, SPPL2B, OAZ1, CLIP2, PSD4, ZNF518A, AP1AR, ZIM2, ADGRE2, ADAMTS18, EMSY, C18orf32, KCTD15, PJVK, RSPO4,
FAM24B, HMGCS1, CFAP298, ACOT13, ZBTB43, PER2, PDZK1, SSX2IP, METAP1, ZFR2, SLC14A1, FSCN3, EYA2, MAST1, CMYA5, ANKRD24, BIRC2, ELP2, NDUFA6, CIBAR2, GCSAML, DLG3, ANKS1A, RETREG3, POLDIP3,
SUN1, INSYN1, RPS4X, PUDP, MEGF11, EPN1, EXD2, TRAK1, CCT5, CFAP53, XPNPEP1, DICER1, SH2D4B, PRSS55, PARVB, TRHDE, IGFBP1, MAML3, ZC3H10, ELMOD2, TMCO6, ALK, ITIH5, TMT1B, HAGHL,
GPN3, ADAMTS14, NHERF1, FKBP3, C19orf48P, CIMAP3, PRKN, TFCP2L1, ITGB1, BEND6, KMT2D, ABITRAM, NME9, SLC38A11, CLCNKB, DSCC1, EXOSC8, PDGFC, SNX29, SERPINB9, ITPR2, DRC4, HLTF, TMEM8B, CCDC43,
MTOR, WDPCP, RNF2, CDH26, ARHGAP22, EMX2, SLC35E3, CPEB4, PRCD, KIF17, GSTM2, G6PD, TG, CTTN, PSMB6, ESYT1, ZNF585B, SREBF2, RPH3A, ERICH1, MOGAT1, ZG16, ZNF726, PDE4D, SARDH,
PGP, DYNLRB1, CACUL1, SNX8, MAP4K4, ATP13A1, IL38, STN1, SEMA6B, YIPF4, GALC, TBC1D9, ADARB2, ENTHD1, PHF3, IGF2R, ZGLP1, CNTN2, COL4A1, CLHC1, CAPZA1, FBXL12, SNX19, TRPM6, TSSK3,
CORO2B, BRF1, AFDN, PPP2R2C, RNASE11, CCL18, TUBGCP2, TADA3, LGALS7, CSPP1, FLAD1, UBXN1, CLN3, C1QTNF4, GARS1, CCDC181, CCDC61, GCDH, FAM149A, PLAAT5, IQSEC1, BID, CYP2E1, SLC6A2, RARA,
PLK3, COX20, EOLA1, PIP5KL1, LAT, CNN1, SC5D, OS9, NEK10, LYSMD1, PWWP3A, SRC, TOR3A, PPP6R2, METRNL, GDAP1L1, HSPE1, ACSS1, ITPRIPL1, CCDC136, EIF1, RAG1, CIITA, FOS, TTLL1,
PWWP2A, SYT16, SPARC, LRRIQ1, GEMIN8, RAB17, ARHGAP23, MECOM, GLMN, SLC25A48, SPATA18, STMND1, ZNF148, ACTG1, SLC9A2, TRBJ1-2, C14orf119, RGS12, EIF2A, RPS27A, RIPOR1, IGF2, EXTL3, TBL1XR1, ALMS1,
AMER3, ASGR2, ADNP, CDCA2, TCF25, PRDX6, MXRA7, PCGF5, TCL1A, KIAA1755, LRRC9, LARP6, COG7, ANKH, RNF43, FGFR2, ZNF862, TXNRD1, SLC30A6, RBM12B, RAB27B, DTNA, ZNF362, M6PR, CINP,
FKBP1A, STX18, SRSF3, KANK2, MTNR1A, KSR1, NLRP14, DAO, SOS1, CPD, FGF20, AGPAT5, PTPN6, RTL8B, CAV1, SLC11A1, NIPSNAP3A, SACK1A, MED20, EDNRB, SLC37A2, ADRA1D, XRCC1, DCUN1D2, DUOX1,
FXR2, UTP18, TAF8, S100A11, CCDC28B, GATA4, CDK10, FGF1, NUTF2, ZFYVE19, TBPL2, THAP1, FGF2, PLD5, CHD4, F3, TESMIN, FBXW2, EDEM2, CEACAM4, EPB41L1, RNASE4, CDKN2B, PIEZO1, SALL2,
IFTAP, TSC22D4, CAMK2N2, AGMO, SMIM23, ARL8A, NEURL4, THAP9, GADL1, CRYGD, MTX2, INTU, FCRL5, INTS9, BLTP1, ANKRD28, TAPT1, TM2D2, MAGED2, CAPG, CNGA1, BMF, TGFB1I1, DLX6, NPR3,
PANX3, NDUFA3, CDYL2, EIF5, CHTF8, MYO1C, CACHD1, XYLB, ALG13, GPR101, HTR2C, SLC38A12, TRPA1, VAC14, DAPK3, TMUB2, TAF11, MRPL3, KIAA0319, ZNF521, SRP68, ELOVL4, ATP6V0D1, NEXN, STIL,
GRN, CREBBP, CTNND1, ANO2, CSK, TRAV8-4, MCCC1, PRIMPOL, ARID3A, RBM42, WDR74, SNF8, RHBDD3, GLIPR1L1, C6orf89, ZCWPW2, SACK1G, PON2, INPP5K, MARCHF5, UBAP1L, RAE1, C2CD4A, TUSC3, SUGT1,
SHLD3, PDLIM2, KNOP1, DMRT2, POLD4, TEX56P, ZWILCH, MAP2K5, RCC2, CTNND2, FAM114A2, ECH1, MIS18BP1, TNNI3, SORBS1, FBXL22, ADCY9, FBXO28, FTO, PAAF1, PLEKHN1, CALN1, TRIM52, ASPA, PDZRN3
